Organism: Saccharomyces cerevisiae S288C
Source: Saccharomyces Genome Database phenotype annotations

Genes whose perturbation gives this phenotype (1):
- PMR1 (Ca(2+)/Mn(2+)-transporting P-type ATPase PMR1): null, classical genetics, SCGlycerol PMID:30934859

Phenotype: resistance to chemicals: increased (dihydroartemisinin)
Parent terms: is a resistance to chemicals: increased
